hypomyelinating leukodystrophy 26
Danio rerio, Alliance of Genome Resources disease annotations

A hypomyelinating leukodystrophy characterized by severe psychomotor delay, predominantly involving motor and expressive language development, cerebral and cerebellar atrophy, and corpus callosum hypoplasia that has material basis in homozygous mutation in the SLC35B2 gene on chromosome 6p21.

Identifier: DOID:0070403
Synonyms: Chondrodysplasia with hypomyelinating leukodystrophy; HLD26; Hypomyelinating leukodystrophy 26 with chondrodysplasia
Parent terms: is a autosomal recessive disease; is a hypomyelinating leukodystrophy; is a osteochondrodysplasia
Evidence codes: IEA electronic annotation

Associated genes (1):
- slc35b2 (solute carrier family 35 member B2): implicated via orthology, IEA based on SLC35B2 (Hsa)
